# abnormal central medial nucleus morphology

Organism: Mus musculus
Source: Mouse Genome Informatics, Mammalian Phenotype annotations of single-gene genotypes

any structural anomaly of a small cell group in the interthalamic adhesion of the thalamus that occupy the midline region of the internal medullary lamina, between the left and right paracentral nuclei

Genes whose perturbation gives this phenotype (1):
- Arx (aristaless related homeobox): Arx<tm1Kki>/Y PMID:12379852

Identifier: MP:0008929
Synonyms: abnormal centromedian nucleus morphology
Parent terms: is a abnormal thalamus morphology
